establishment or maintenance of cell polarity regulating cell shape
Bos taurus, Gene Ontology annotations

Any cellular process that results in the specification, formation or maintenance of a polarized intracellular organization or cell growth patterns that regulate the shape of a cell.

Identifier: GO:0071963
Parent terms: is a establishment or maintenance of cell polarity; is a regulation of cell shape
Aspect: biological process
Evidence codes: IBA biological aspect of ancestor; IEA electronic annotation

Genes annotated directly (3):
- PARVA (parvin alpha): involved in, IBA
- PARVB (parvin beta): involved in, IEA
- PARVG (parvin gamma): involved in, IBA
